GO term: lipid transport
Species: Drosophila melanogaster
Database: Gene Ontology annotations
Description: The directed movement of lipids into, out of or within a cell, or between cells, by means of some agent such as a transporter or pore. Lipids are compounds soluble in an organic solvent but not, or sparingly, in an aqueous solvent.
Identifier: GO:0006869
Parent terms: is a transport; part of lipid localization
Child terms with annotated genes: lipid transport involved in lipid storage (2); fatty acid transport (17); phospholipid transport (34); sterol transport (16); intracellular lipid transport (16); acylglycerol transport (1); lipid translocation (24); ceramide transport (3); glycolipid transport (1); isoprenoid transport (2); intermembrane lipid transfer (29); lipid export from cell (1); lipid import into cell (3)
Aspect: biological process
Evidence codes: IBA biological aspect of ancestor; IDA direct assay; IEA electronic annotation; IEP expression pattern; IMP mutant phenotype

Genes annotated directly (5):
- Lsd-1 (Lipid storage droplet-1): involved in, IEP PMID:12077142
- halo (halo): involved in, IMP PMID:14521831; IMP PMID:16421189
- apolpp (apolipophorin): involved in, IMP PMID:15875013; IMP PMID:22844248; IDA PMID:8742826; IEA
- Lsd-2 (Lipid storage droplet-2): involved in, IEP PMID:12676093; IEP PMID:14550535
- klar (klarsicht): involved in, IMP PMID:16421189

Genes annotated directly: involved in, IBA (10):
CG31213 CG1494 CG8908 CG6052 CG42816 Eato CG43672 Abca3 CG1801 ldd

Genes annotated directly: involved in, IEA (4):
Apoltp, Esyt2, cv-d, Mtp

Further genes annotated to more specific terms (87):
Abcd1, Abcd3, Arv1, Atg9, ATP8A, ATP8B, Cdc50, cert, CG10026, CG10237, CG10300, CG10301, CG10353, CG11069, CG12926, CG13784, CG13893, CG14507, CG18635, CG1902, CG2663, CG3009, CG30339, CG30392, CG30503,
CG3091, CG3149, CG31636, CG31729, CG3191, CG32087, CG32407, CG32485, CG32579, CG33298, CG33514, CG33965, CG33966, CG3823, CG3829, CG42237, CG4301, CG6299, CG6565, CG6938, CG8051, CG9084, CG9981, colt, CPT2,
fabp, Fatp1, Fatp2, Fatp3, GIIIspla2, GramD1B, GXIVsPLA2, IPIP, ninaD, Npc1a, Npc1b, Npc2a, Npc2b, Npc2c, Npc2d, Npc2e, Npc2f, Npc2g, Npc2h, Nrx-1, Orp8, Osbp, prel, rdgB, rdgBbeta,
scramb1, scramb2, slmo, snz, sPLA2, Start1, subdued, Tango5, vib, Vps13, Vps13D, whd
